Relations of Homo sapiens EGFL7 in curated interaction databases, through Pathway Commons

EGFL7 interacts with A2M (IntAct/BioGRID) [PMID 28514442]; ADAM21 (IntAct/BioGRID) [PMID 28514442, 33961781]; ADAM33 (IntAct/BioGRID) [PMID 28514442, 33961781]; ASGR2 (BioGRID) [PMID 26186194]; AURKA (BioGRID) [PMID 32989298]; CCL3 (BioGRID) [PMID 33961781]; CLTC (IntAct/BioGRID) [PMID 26496610]; CRLF1 (BioGRID) [PMID 33961781]; CUL3 (BioGRID) [PMID 35563538]; DGCR2 (BioGRID) [PMID 33961781]; DLK1 (IntAct/BioGRID) [PMID 26186194, 28514442, 33961781]; EFEMP1 (IntAct/BioGRID) [PMID 28514442, 33961781]; EGFL8 (IntAct/BioGRID) [PMID 26186194, 28514442, 33961781]; ENG (IntAct/BioGRID) [PMID 31540324]; FBLN5 (BioGRID) [PMID 33961781]; FN1 (BioGRID) [PMID 33961781]; FXR1 (IntAct/BioGRID) [PMID 21653829]; FXR2 (IntAct/BioGRID) [PMID 21653829]; GFI1B (IntAct/BioGRID/HPRD) [PMID 16713569]; GNE (IntAct/BioGRID) [PMID 32296183]; GRN (IntAct/BioGRID) [PMID 26186194, 28514442, 33961781]; HEXIM2 (IntAct/BioGRID) [PMID 32296183]; HGS (IntAct/BioGRID) [PMID 32296183]; HLA-DPA1 (IntAct/BioGRID) [PMID 26186194, 28514442]; HOXA1 (IntAct/BioGRID) [PMID 21653829, 32296183].
EGFL7 interacts with HPN (BioGRID) [PMID 33961781]; HSD3B7 (IntAct/BioGRID) [PMID 32296183]; HSPA5 (BioGRID) [PMID 33961781]; IFI30 (BioGRID) [PMID 26186194]; IGF1R (IntAct/BioGRID) [PMID 35384245]; KCMF1 (BioGRID) [PMID 33961781]; KIF14 (BioGRID) [PMID 31586073]; KIF20A (BioGRID) [PMID 31586073]; KLRG2 (IntAct/BioGRID) [PMID 28514442, 33961781]; LDLRAD1 (BioGRID) [PMID 33961781]; LIPH (BioGRID) [PMID 26186194]; LLCFC1 (BioGRID) [PMID 33961781]; LMBR1L (BioGRID) [PMID 31073040]; LOXL2 (IntAct) [PMID 18497746]; LRP3 (BioGRID) [PMID 33961781]; LTBR (BioGRID) [PMID 26186194]; LY86 (BioGRID) [PMID 33961781]; MFAP5 (BioGRID) [PMID 33961781]; MID2 (IntAct/BioGRID) [PMID 32296183]; NELL1 (IntAct/BioGRID) [PMID 28514442, 33961781]; NELL2 (IntAct/BioGRID) [PMID 28514442, 33961781]; NOTCH1 (BioGRID) [PMID 19503073]; NOTCH2 (BioGRID) [PMID 19503073, 33961781]; NOTCH3 (BioGRID) [PMID 19503073]; NOTCH4 (BioGRID) [PMID 19503073].
EGFL7 interacts with NRSN1 (BioGRID) [PMID 33961781]; NUFIP2 (IntAct/BioGRID) [PMID 21653829]; OLFM2 (IntAct/BioGRID) [PMID 28514442, 33961781]; PIGT (IntAct/BioGRID) [PMID 28514442, 33961781]; PLA2G10 (IntAct/BioGRID) [PMID 28514442, 33961781]; PLAUR (BioGRID) [PMID 26186194]; PLD3 (BioGRID) [PMID 35007762]; PNMA2 (BioGRID) [PMID 33961781]; PRG2 (BioGRID) [PMID 33961781]; PROZ (IntAct/BioGRID) [PMID 28514442, 33961781]; RAB6B (BioGRID) [PMID 33961781]; RASSF10 (IntAct/BioGRID) [PMID 32296183]; RCN1 (BioGRID) [PMID 33961781]; ROCK2 (BioGRID) [PMID 33961781]; SLURP1 (BioGRID) [PMID 33961781]; SMARCD1 (BioGRID) [PMID 21988832]; SPAG8 (IntAct/BioGRID) [PMID 32296183]; SPINT2 (IntAct/BioGRID) [PMID 26186194, 28514442, 33961781]; ST14 (BioGRID) [PMID 33961781]; TMEM106B (BioGRID) [PMID 33545068]; TMPRSS2 (BioGRID) [PMID 34709727]; TRIM25 (BioGRID) [PMID 29117863]; UBR3 (BioGRID) [PMID 33961781]; UBR4 (BioGRID) [PMID 33961781]; VHL (BioGRID) [PMID 33961781].
EGFL7 interacts with VWCE (IntAct/BioGRID) [PMID 28514442, 33961781]; WDR76 (BioGRID) [PMID 31353912].